Organism: Homo sapiens
Source: miEAA, TransmiR Transcription factors precursor

microRNAs (4):
hsa-mir-182 hsa-mir-23a hsa-mir-24-2 hsa-mir-27a

microRNA set: KLF3
